Gene set: positive regulation of cell junction assembly
Species: Homo sapiens
Database: Harmonizome dataset GO Biological Process Annotations 2015
Description: Any process that activates or increases the frequency, rate or extent of cell junction assembly. (Gene Ontology, GO_1901890)
Link: http://amigo.geneontology.org/amigo/term/GO:1901890
Set type: biological process

Genes (22):
PTPRJ COL16A1 EPB41L5 TSC1 SFRP1 ITGB1BP1 SDC4 VEGFA KDR SMAD3 RAC1 HRG MYOC S100A10 AGT CAV1 ROCK1 PPM1F ACE2 WNT4 LIMS1 TEK
